Gene list: MATURITY-ONSET DIABETES OF THE YOUNG
Species: Homo sapiens
Database: Enrichr library ClinVar 2025
Set type: genes associated with a disease
Resource: https://www.ncbi.nlm.nih.gov/clinvar/

Genes (15):
- ABCC8 (ATP binding cassette subfamily C member 8)
- APPL1 (adaptor protein, phosphotyrosine interacting with PH domain and leucine zipper 1)
- BLK (BLK proto-oncogene, Src family tyrosine kinase)
- CARS2 (cysteinyl-tRNA synthetase 2, mitochondrial)
- CEL (carboxyl ester lipase)
- HNF1A (HNF1 homeobox A)
- INS (insulin)
- INS-IGF2 (INS-IGF2 readthrough)
- KCNJ11 (potassium inwardly rectifying channel subfamily J member 11)
- KLF11 (KLF transcription factor 11)
- MAP4K2 (mitogen-activated protein kinase kinase kinase kinase 2)
- NEUROD1 (neuronal differentiation 1)
- PAX4 (paired box 4)
- PDHX (pyruvate dehydrogenase complex component X)
- TH (tyrosine hydroxylase)
